Organism: Homo sapiens
Source: UniBind robust binding sites (part 2 of 2)
Method: ChIP-seq peaks with a well-placed motif match, within 1000 bases of a transcription start site; from most of the collection's experiments

Genes with a site, most supported first, continued:
MAST3, PGPEP1, GDF15, MIR3189, HOMER3, ENSG00000269019, TSSK6, NDUFA13, ENSG00000258674, ZNF682, ZNF90, ZNF431, ZNF429, LINC00906, UQCRFS1, UQCRFS1-DT, C19orf12, ENSG00000289030, AC008798.3, AC008798.2, ZNF536, ZNF507, PDCD5, PEPD, ENSG00000269811,
ENSG00000279971, ZNF599, GRAMD1A, ENSG00000269303, ENSG00000221857, FXYD1, ENSG00000279619, PROSER3, WDR62, THAP8, OVOL3, ZNF567, ENSG00000225975, ZNF790, ZNF345, ENSG00000291239, ZNF527, ZNF540, ZNF571, ZFP30, PPP1R14A, ENSG00000267748, PSMD8, ENSG00000268083, HNRNPL,
RINL, SIRT2, NFKBIB, CCER2, SARS2, PAF1, MED29, SUPT5H, MIR6719, ENSG00000269069, SERTAD3, SERTAD3-AS1, RAB4B, ENSG00000171570, AXL, PCAT19, AC243960.3, ENSG00000289298, ERF, ENSG00000268643, PHLDB3, ETHE1, ZNF576, IRGQ, SRRM5,
LYPD5, ZNF45, ZNF225-AS1, ZNF225, PVR, MIR4531, CLASRP, AC005757.1, TRAPPC6A, BLOC1S3, RTN2, DMPK, RSPH6A, SYMPK, MYPOP, CCDC61, PPP5C, PNMA8A, PRKD2, ARHGAP35, MIR3190, MIR3191, PLA2G4C, CARD8, CARD8-AS1,
SACK1E, SPHK2, RPL18, MAMSTR, BCAT2, PPP1R15A, AC026803.2, GYS1, RUVBL2, CGB7, ENSG00000283251, SNRNP70, RPL13A, PRR12, ADM5, AC011495.3, CPT1C, FUZ, VRK3, ZNF473, ZNF473CR, ZNF473-AS1, POLD1, MYBPC2, ENSG00000289950,
ENSG00000269388, LINC01530, SPACA6, ZNF766, ZNF480, AC010320.3, ZNF160, ZNF331, MYADM, CNOT3, LENG1, TSEN34, RPS9, AC245052.1, LENG9, PPP1R12C, AC010327.8, DNAAF3-AS1, ENSG00000267110, DNAAF3, LOC124904795, PTPRH, PPP6R1, HSPBP1, UBE2S,
SSC5D, SBK2, ZNF865, ZSCAN5A, ZSCAN5A-AS1, ZNF583, ZFP28, ZFP28-DT, ZIM2-AS1, ZIM2, PEG3, MIMT1, ZNF543, ZNF211, ZNF587, ZNF606, ZNF606-AS1, RNF225, ZNF324B, ZNF446, AC012313.7, SLC27A5, AC012313.9, TRIM28, RN7SL525P,
CHMP2A, RPL23AP79, AC144450.1, PXDN, ADI1, LOC124907725, AC010729.2, ENSG00000236790, ID2, YWHAQ, LOC105373418, ENSG00000243491, RRM2, ODC1, ENSG00000257135, KCNF1, SLC66A3, LOC105373429, E2F6, AC012456.2, MIR3681, AC009486.1, TRIB2, AC009486.2, MYCN,
MYCNOS, AC010745.4, SMC6, KCNS3, LINC01376, MIR4757, OSR1, RHOB, ENSG00000290108, LDAH, ENSG00000224361, SF3B6, FAM228B, ITSN2, NCOA1, CENPO, PTRHD1, DNMT3A, KIF3C, ENSG00000286707, ENSG00000229122, AC013403.2, EMILIN1, UCN, ZNF513,
PPM1G, NRBP1, CCDC121, GPN1, AC074011.1, RNA5SP89, ALK, EHD3, DPY30, ENSG00000288937, YIPF4, BIRC6, LOC100271832, LTBP1, RASGRP3, STRN, PRKD3-DT, CDC42EP3, PIRAT1, RMDN2, ATL2, ENSG00000232114, DHX57, MORN2, SOS1,
MAP4K3, MAP4K3-DT, ENSG00000227028, RNU4-63P, OXER1, ENSG00000289082, LOC107985876, ZFP36L2, LINC01126, C1GALT1C1L, DYNC2LI1, LRPPRC, ENSG00000288707, PPM1B, ENSG00000273106, ENSG00000285542, AC093702.1, CRIPT, PIGF, TTC7A, MCFD2, FBXO11, LOC100506235, FOXN2, LOC105374593,
ERLEC1, ENSG00000115239, SPTBN1, RPS27A, CLHC1, PPP4R3B-DT, CCDC85A, RNA5SP93, ENSG00000233723, XPO1, LOC107985767, ENSG00000289855, COMMD1, EHBP1, VPS54, AC012368.1, AFTPH, ENSG00000260101, ENSG00000226756, SERTAD2, SLC1A4, RAB1A, SPRED2, LOC105369167, ENSG00000226819,
ETAA1, LINC01829, PNO1, DNAAF10, CNRIP1, NFU1, ANXA4, SNRNP27, MXD1, PCBP1, PCBP1-AS1, AC016700.3, LINC01816, ZNF638, DYSF, CCT7, ALMS1, ENSG00000285068, TPRKB, BOLA3, BOLA3-DT, MTHFD2, AC073263.2, RTKN, MRPL53,
LBX2, LBX2-AS1, AUP1, HTRA2, TACR1, RPL37P10, ENSG00000228225, SUCLG1, ENSG00000289076, TGOLN2, ENSG00000290110, RETSAT, ELMOD3, AC062037.3, MAT2A, PARTICL, VAMP5, TMEM150A, RNU1-38P, ENSG00000229498, ST3GAL5, ENSG00000232504, POLR1A, PTCD3, MRPL35,
KDM3A, CHMP3, RNF103, CYTOR, ENSG00000284879, KRCC1, SMYD1, EIF2AK3, EIF2AK3-DT, LSP1P4, ZNF892, ENSG00000289370, KCNIP3, FAHD2A, ENSG00000248821, ENSG00000233275, ANKRD36C, LOC105373496, ANKRD39, ANKRD36, ANKRD36B, TXNDC9, AFF3, AC092667.1, ENSG00000230140,
CNOT11, IL1R1, FHL2, LIMS1, LIMS1-AS1, CCDC138, MTLN, MIR4435-2HG, ANAPC1, TMEM87B, AC093675.1, SLC20A1, ENSG00000237753, FOXD4L1, LINC01191, ENSG00000236255, STEAP3, RALB, LOC124907880, AC067960.1, TSN, ENSG00000286481, AC010976.1, LIMS2, SFT2D3,
UGGT1, ENSG00000289982, LINC02572, ENSG00000286957, POTEF, MED15P9, MED15P5, VMA22, IMP4, POTEE, ENSG00000285819, SMPD4BP, MZT2A, LINC03124, ENSG00000230992, GPR39, LYPD1, NCKAP5, SPOPL, ENSG00000228043, LINC02631, AC092620.2, ZEB2, ENSG00000273537, ENSG00000277444,
AC018678.1, ACVR2A, EPC2, LYPD6B, LYPD6, MMADHC, MMADHC-DT, RNU6-601P, AC104777.1, RIF1, NEB, STAM2, AC079790.2, ACVR1, AC005042.2, TANC1, FIGN, SCN7A, SPC25, BBS5, ENSG00000251569, PHOSPHO2, CFAP210, ENSG00000213160, SSB,
ENSG00000213981, DYNC1I2, ENSG00000232555, ITGA6, AC078883.2, SP3, ENSG00000289296, LINC01960, CIRSR, SCRN3, CHRNA1, LNPK, ENSG00000237380, MTX2, MIR1246, AC074286.1, ENSG00000225808, NFE2L2, AC079305.1, IFT70B, RBM45, CHROMR, PRKRA, PJVK, CCDC141,
FAM171B, ENSG00000227227, ENSG00000224063, ENSG00000226553, TFPI, COL5A2, OSGEPL1, OSGEPL1-AS1, AKAP19, NEMP2, NEMP2-DT, GLS, MYO1B, MYO1B-AS1, CAVIN2, ENSG00000233766, SLC39A10, STK17B, GTF3C3, SF3B1, KCTD18, ENSG00000284084, ENSG00000290905, CLK1, CFLAR-AS1,
STRADB, TRAK2, CDK15, SUMO1, FAM117B, NBEAL1, NRP2, ENSG00000227946, INO80D, KLF7, MIR7845, AC007879.2, CREB1, ENSG00000223725, IDH1, IDH1-AS1, PTH2R, LANCL1, SPAG16, ENSG00000196096, MARCHF4, RPL37A, RPL37A-DT, IGFBP5, ENSG00000233143,
TNS1, RUFY4, GPBAR1, AAMP, PNKD, TMBIM1, CTDSP1, USP37, CNOT9, PLCD4, BCS1L, ZNF142, RNF25, STK36, PRKAG3, CDK5R2, ABCB6, TUBA4A, TUBA4B, DNAJB2, MIR153-1, DES, SPEGNB, GMPPA, ASIC4,
CHPF, TMEM198, AC009955.4, INHA, OBSL1, MIR4268, ACSL3, WDFY1, ENSG00000286239, SERPINE2, AC062015.1, RHBDD1, ENSG00000290086, LOC124907995, PSMD1, AC017104.3, LINC00471, PTMA, ENSG00000260622, DIS3L2, ENSG00000230122, CHRND, CHRNG, GIGYF2, DGKD,
HJURP, ENSG00000280744, ACKR3, RAMP1, KLHL30, ENSG00000279484, HES6, ENSG00000220256, GPC1, ANKMY1, DUSP28, AGXT, HDLBP, SEPTIN2, LOC105373973, ENSG00000233806, FAM240C, AC093642.7, ENSG00000289556, TBC1D20, CSNK2A1, PSMF1, AL110114.1, SNPH, SDCBP2,
SDCBP2-AS1, FKBP1A, ENSG00000274322, MIR6869, AL117335.1, PDYN-AS1, AL359916.1, ENSG00000241690, C20orf141, PTPRA, MRPS26, DNAAF9, ATRN, SIGLEC1, LINC01730, PANK2, ENSG00000229539, SMOX, SLC23A2, TMEM230, PLCB4, SNAP25, SNAP25-AS1, JAG1, AL050403.2,
AL161938.1, BTBD3-AS1, FLRT3, SNRPB2, AL034428.1, AL121892.1, BFSP1, DSTN, LOC100286962, RRBP1, KAT14, PET117, ZNF133, DZANK1, POLR3F, RBBP9, SEC23B, RIN2, AL121761.1, NAA20, RN7SL690P, KIZ, ENSG00000279164, LINC03125, NXT1,
LINC01431, NAPB, APMAP, AL035661.2, ACSS1, ENSG00000279322, PYGB, ABHD12, GINS1, ENSG00000236542, ENSG00000226465, ID1, ENSG00000289875, BCL2L1, TPX2, ENSG00000289492, MYLK2, TTLL9, DUSP15, AL049539.1, POFUT1, PLAGL2, ENSG00000228958, ITCH, ENSG00000289720,
PIGU, EDEM2, PROCR, RNU6-759P, ROMO1, NFS1, LOC124904972, TGIF2, TGIF2-RAB5IF, RAB5IF, RBL1, AL136172.1, MANBAL, SRC, TTI1, RPRD1B, AL391095.3, SLC32A1, MAFB, TOP1, CHD6, AL049812.2, AL035447.1, OSER1, OSER1-DT,
HNF4A-AS1, SERINC3, AL021578.1, SDC4, SYS1, SYS1-DBNDD2, PIGT, DNTTIP1, WFDC3, NCOA5, MKRN7P, ENSG00000283757, OCSTAMP, TP53RK, ENSG00000271784, SLC2A10, EYA2, NCOA3, SULF2, AL357558.1, ENSG00000287335, LOC105372640, AL121888.2, AL049541.1, PREX1,
KCNB1, SPATA2, RNF114, AL161937.1, LINC01275, CEBPB, CEBPB-AS1, LINC01270, LINC01271, PTPN1, ZNF217, BCAS1, CYP24A1, CASS4, ENSG00000280387, ZBP1, AL354984.1, VAPB, ENSG00000215440, MIR298, GNAS, ENSG00000225806, AL160410.1, PHACTR3, PPP1R3D,
FAM217B, TAF4, LOC105372705, MTG2, ENSG00000289537, ENSG00000233838, DIDO1, SLC17A9, AL096828.5, NKAIN4, ARFGAP1, COL20A1, ENSG00000222439, PTK6, FNDC11, STMN3, ARFRP1, ZGPAT, ENSG00000273154, C20orf204, SOX18, LOC102724023, NRIP1, ENSG00000288536, MIR99AHG,
AP001172.2, JAM2, AP001596.1, CYYR1-AS1, MIR4759, ADAMTS5, HEMK2, RWDD2B, USP16, AF129075.2, MAP3K7CL, TIAM1, MIS18A, DNAJC28, AP000317.1, RCAN1, ENSG00000288711, ENSG00000159216, CBR1, ENSG00000289001, CLDN14, AP000697.1, RNA5SP491, AP001432.1, DYRK1A,
AP001437.2, ENSG00000288266, BRWD1, ENSG00000255568, MX2, AP001619.1, ZBTB21, ZNF295-AS1, UMODL1-AS1, NDUFV3, PDXK, RRP1, AATBC, AP001062.3, CFAP410, AP001062.2, KRTAP10-11, ITGB2, SLX9, LINC01547, ENSG00000288842, COL18A1-AS2, SLC19A1, AJ011931.2, LOC101928796,
COL6A1, C21orf58, IL17RA, ADA2, CECR3, ENSG00000228045, BCL2L13, MIR648, DGCR2, AC004471.1, TSSK2, CLTCL1, ENSG00000287146, HIRA, MRPL40, CLDN5, AC000067.1, TXNRD2, DGCR8, AC006547.2, MIR1286, DGCR6L, AC007663.3, KLHL22, MED15,
CRKL, LINC01637, P2RX6, ENSG00000284130, LRRC74B, ENSG00000206145, ENSG00000290799, SDF2L1, PPIL2, PPM1F, ENSG00000224086, IGLVI-63, IGLV11-55, ENSG00000286129, IGLV7-46, IGLV5-45, IGLV1-40, ENSG00000230821, ZNF280B, ENSG00000211676, IGLJ5, GUSBP11, ENSG00000290440, ENSG00000218537, AC253536.6,
GGT5, SPECC1L, ENSG00000215464, SPECC1L-ADORA2A, BCRP3, ENSG00000284233, LOC124905092, AL022323.2, HPS4, SRRD, ENSG00000226912, MIAT, LOC105372980, ENSG00000289489, PITPNB, ENSG00000274342, ENSG00000276675, ZNRF3, ZNRF3-AS1, RHBDD3, EWSR1, ZMAT5, UQCR10, LOC105372988, LIF-AS1,
CASTOR1, TBC1D10A, RNF215, SEC14L2, GAL3ST1, PES1, TCN2, SMTN, RNF185, MIR3928, LIMK2, ENSG00000213888, DRG1, SFI1, YWHAH, SLC5A1, RTCB, FBXO7, Z82244.2, HMOX1, MB, APOL2, Z82215.1, EIF3D, PVALB,
Z82185.1, MPST, TST, ENSG00000272694, MFNG, CDC42EP1, LGALS1, TRIOBP, GCAT, GALR3, MAFF, KDELR3, GTPBP1, CBX6, PDGFB, AL031590.1, LOC124905119, MIEF1, RPS19BP1, ENSG00000235647, SACK1F, TNRC6B, ADSL, ENSG00000284431, SGSM3,
ENSG00000272834, ST13, XPNPEP3, RBX1, TEF, ACO2, TOB2, ENSG00000289841, CSDC2, LOC105373044, SREBF2, LINC01315, Z82214.1, SAMM50, Z85994.1, FBLN1, AL121672.3, GTSE1, GTSE1-DT, TRMU, ENSG00000230634, TBC1D22A, TRCR1, LOC124905143, ZBED4,
AL022328.1, CHKB-CPT1B, CHKB, CHKB-DT, LINC01266, TRNT1, CRBN, ENSG00000144455, LMCD1, ENSG00000227110, AC034187.1, OGG1, TTLL3, CRELD1, TAMM41, IQSEC1, NR2C2, FGD5-AS1, CAPN7, COL6A4P1, GALNT15, DPH3, OXNAD1, NEK10, AC099535.2,
AZI2, ZCWPW2, ENSG00000283563, RBMS3, RBMS3-AS3, CRTAP, AC112211.1, CLASP2, LRRFIP2, ENSG00000290046, GOLGA4, GOLGA4-AS1, LOC105377035, ENSG00000223797, ZNF621, CTNNB1, ENSG00000186448, ENSG00000233509, KIAA1143, KIF15, PTPN23, PTPN23-DT, SMARCC1, DHX30, MIR1226,
MAP4, CDC25A, COL7A1, NCKIPSD, WDR6, IMPDH2, AC137630.3, QRICH1, ENSG00000290315, QARS1, C3orf62, USP4, LINC03143, HYAL3, NAA80, TUSC2, AC096920.1, RAD54L2, TEX264, LOC124906237, RPL29, DNAH1, NT5DC2, ENSG00000243696, MUSTN1,
SELENOK, ENSG00000289063, WNT5A, WNT5A-AS1, ARF4, ENSG00000272146, DENND6A, DENND6A-DT, CFAP20DC, ENSG00000243295, PTPRG, ATXN7, SCAANT1, PRICKLE2-AS3, EOGT, ENSG00000244513, FOXP1, MIR1284, PDZRN3-AS1, ROBO1, LINC02050, VGLL3, LINC00506, EPHA3, ARL6,
CPOX, ENSG00000184220, FILIP1L, TBC1D23, AC129803.1, TOMM70, LNP1, TMEM45A, SENP7, TRMT10C, RPL24, ENSG00000244119, NXPE3, NFKBIZ, CBLB, ENSG00000288848, LINC01990, NECTIN3, ENSG00000242242, PHLDB2, AC117509.1, ABHD10, CCDC80, GTPBP8, AC074044.1,
QTRT2, CCDC191, TMEM39A, POGLUT1, RABL3, GTF2E1, POLQ, GOLGB1, ENSG00000288868, PARP9, DTX3L, SEMA5B, MYLK, ENSG00000244286, 7SK, SLC12A8, SNX4, LINC02614, TXNRD3, TPRA1, MGLL, EEFSEC, RUVBL1, ACAD9, ACAD9-DT,
CNBP, LOC105374101, PIK3R4, ASTE1, NEK11, NPHP3, NPHP3-AS1, NPHP3-ACAD11, BFSP2-AS1, CDV3, ENSG00000214289, MRPS22, ENSG00000249290, SPSB4, ZBTB38, RNF7, ENSG00000285558, PLSCR2, PLSCR1, AGTR1, CPB1, HPS3, RNF13, TSC22D2, SERP1,
SELENOT, ERICH6, ERICH6-AS1, AC117394.2, ENSG00000289885, DHX36, GMPS, LEKR1, LINC02029, LINC00880, PTX3, VEPH1, GFM1, SCHIP1, PPM1L, ENSG00000260572, NMD3, LINC01322, PDCD10, SERPINI1, TERC, Telomerase-vert, RPL22L1, PLD1, FNDC3B,
NCEH1, AC108667.2, MCCC1, B3GNT5, SNHG33, MAP6D1, PARL, RPSAP31, ENSG00000283765, ABCC5, ABCF3, PSMD2, MAGEF1, LOC107986163, MAP3K13, SENP2, ETV5, DNAJB11, TBCCD1, EIF4A2, AC112907.3, BCL6, ENSG00000289331, ENSG00000290021, FLJ42393,
TPRG1, ENSG00000234076, LINC02028, ENSG00000232874, HES1, ENSG00000289385, ENSG00000225742, LSG1, LINC01972, LINC01968, XXYLT1-AS1, PPP1R2, AC069213.1, TNK2, PCYT1A, DYNLT2B, TM4SF19-AS1, ENSG00000272741, UBXN7, SENP5, ENSG00000289446, ENSG00000289828, LRCH3, PIGG, ZNF721,
AC139887.1, SPON2, UVSSA, TACC3, TMEM129, RNF4, SH3BP2, ADD1, SLC75A1, ENSG00000249673, HTT, DOK7, TMEM128, ENSG00000289032, STX18, STX18-AS1, EVC2, MAN2B2, MRFAP1L2, LINC02482, MIR4274, AFAP1, RNA5SP152, ACOX3, ENSG00000250634,
PACRGL, ENSG00000248444, TBC1D19, LIAS, RPL9, UBE2K, N4BP2, ATP8A1, ENSG00000260519, OCIAD1, SNORA26, TMEM165, SRD5A3-AS1, CLOCK, ENSG00000272969, CEP135, AASDH, ENSG00000269921, PAICS, PPAT, EPHA5, EPHA5-AS1, UTP3, MOB1B, MOB1B-AS1,
ANKRD17, ANKRD17-DT, G3BP2, USO1, SDAD1, HNRNPD, ENSG00000272677, HNRNPDL, COPS4, HELQ, MRPS18C, WDFY3, WDFY3-AS2, NUDT9, UNC5C, ENSG00000271474, RAP1GDS1, ENSG00000214559, ENSG00000289532, PPP3CA, PPP3CA-DT, UBE2D3, ENSG00000246560, SLC9B2, CENPE,
COL25A1, COL25A1-DT, ENSG00000250103, PITX2, ANK2, ENSG00000228814, LOC102723896, CAMK2D, GTF2IP12, ENSG00000291203, LOC124900187, MAD2L1, ENSG00000250938, TNIP3, ANXA5, AFG2A, NUDT6, ANKRD50, ENSG00000289243, JADE1, C4orf33, SLC7A11, ELF2, ENSG00000288785, RAB33B,
RAB33B-AS1, ENSG00000145391, AC112236.2, ELMOD2, SMARCA5, ENSG00000245112, RN7SKP235, SMAD1, ENSG00000151611, ENSG00000249245, TMEM184C, ENSG00000251298, ARHGAP10, LRBA, FBXW7, MIR4453HG, MIR4453, ARFIP1, TIGD4, PLRG1, PDGFC, GLRB, RPL6P11, TMA16, FAM218A,
MSMO1, NEK1, GALNT7, GALNT7-DT, SAP30, SAP30-DT, ASB5, TRAPPC11, RWDD4, ENSG00000271538, CENPU, LRP2BP, ANKRD37, UFSP2, CFAP96, EXOC3, ENSG00000221990, BRD9, TRIP13, LOC124900931, CLPTM1L, ENSG00000286388, ENSG00000288549, NDUFS6, MRPL36,
NSUN2, SRD5A1, LINC02236, MTRR, FASTKD3, LINC02112, ENSG00000271980, ROPN1L, ENSG00000250600, LINC01513, LINC02212, ENSG00000279450, ENSG00000250106, DAP, DAP-DT, DNAH5, OTULIN, OTULIN-DT, MYO10, TAF11L3, LOC124900637, TARS1, ENSG00000249572, ADAMTS12, SLC45A2,
AMACR, ENSG00000289791, C1QTNF3, LOC124900957, ENSG00000290548, NADK2, NIPBL, NIPBL-DT, CPLANE1, CPLANE1-AS1, GDNF, ENSG00000248587, LIFR, LIFR-AS1, MIR3650, FYB1, PRELID3BP5, ENSG00000251131, ANXA2R, ANXA2R-AS1, NNT, ENSG00000248092, FGF10, FGF10-AS1, MRPS30,
MRPS30-DT, PELO, ITGA1, PELO-AS1, NDUFS4, ARL15, ENSG00000288957, HSPB3, ENSG00000248727, DEPDC1B, ENSG00000287434, ERCC8, NDUFAF2, SMIM15, ENSG00000251279, ZSWIM6, ENSG00000288936, SREK1IP1, CWC27, ADAMTS6, TRIM23, TRAPPC13, SHLD3, NLN, SGTB,
MAST4, TILRLS, AC010280.1, CCNB1, AC010273.2, KGD4, GTF2H2C, BDP1, MAP1B, ENSG00000285804, PTCD2, MRPS27, ENSG00000244061, TNPO1, FOXD1, ANKDD1B, POC5, AGGF1, ENSG00000285000, AP3B1, SCAMP1, SCAMP1-AS1, HOMER1, TENT2, ENSG00000251675,
ACOT12, SSBP2, AC026726.1, CCNH, ENSG00000285190, CETN3, CETN3-AS1, LYSMD3, AC123595.1, AC123595.2, LUCAT1, ARRDC3, ARB2A, ARB2A-DT, SLF1, KIAA0825, AC025766.1, ARSK, SKIC3, RHOBTB3, AC008840.1, ENSG00000250362, ELL2, AC104123.1, AC099509.2,
MRPS35P2, RGMB, FAM174A, FAM174A-DT, PAM, LINC01950, FBXL17, ENSG00000286503, PJA2, MAN2A1, STARD4, STARD4-AS1, NREP, APC, SRP19, REEP5, MCC, CCDC112, LOC105379130, FEM1C, RNU2-49P, COMMD10, ENSG00000271918, SEMA6A, SEMA6A-AS2,
DMXL1, ENSG00000249494, HSD17B4, LOX, ENSG00000248752, MEGF10, MEGF10-DT, SLC12A2, SLC12A2-DT, FBN2, CDC42SE2, P4HA2, ENSG00000197536, ENSG00000283782, LINC02863, RAD50, AFF4, AFF4-DT, HSPA4, ENSG00000279691, AC113410.4, CDKL3, XTBD1, JADE2, SAR1B,
SEC24A, DDX46, C5orf24, LINC02900, MACROH2A1, AC026691.1, TGFBI, HNRNPA0, CDC25C, KDM3B, REEP2, MATR3, PROB1, SPATA24, DNAJC18, PURA, CYSTM1, EIF4EBP3, TMCO6, DND1, HARS2, HARS1, DIAPH1, DELE1, FGF1,
GPR151, ADRB2, AC116312.1, AFAP1L1, ENSG00000253865, CSNK1A1, MIR378A, SLC26A2, CSF1R, PDGFRB, CAMK2A, ARSI, ENSG00000254333, NDST1, CCDC69, ATP6V1G1P5, SLC36A1, RNA5SP197, AC091962.1, LARP1, MIR378H, SGCD, AC008676.1, LSM11, CLINT1,
UBLCP1, ENSG00000288764, PWWP2A, C1QTNF2, PTTG1, MAT2B, ENSG00000253978, RARS1, KCNIP1, FGF18, FBXW11, ENSG00000288799, UBTD2, SH3PXD2B, NEURL1B, AC008429.3, BOD1, CPEB4, NSG2, ENSG00000251670, MIR4634, AC138956.2, RNF44, TSPAN17, NSD1,
PRR7, DBN1, DDX41, NHP2, ENSG00000289726, CLK4, ZNF354C, LOC107986494, RUFY1, RUFY1-AS1, CANX, SQSTM1, BTNL9, LINC01962, ENSG00000250222, AC008443.4, AC008443.9, RACK1, SNORD95, TRIM52, ENSG00000248275, AC008443.3, DUSP22, ENSG00000287265, AL512308.1,
EXOC2, ENSG00000271727, ENSG00000230438, RIPK1, BPHL, ENSG00000270477, TGILR, NRN1, SNRNP48, SLC35B3, ENSG00000285219, TFAP2A, SMIM13, ENSG00000285639, MYLIP, RNU6-1114P, ATXN1, ENSG00000229931, NUP153, ENSG00000272269, RNF144B, CDKAL1, LOC105374971, TDP2, ACOT13,
C6orf62, LINC02828, RIPOR2, LINC02980, H4C2, H3C2, H2BC4, ENSG00000291336, H1-4, ENSG00000291338, H4C4, H3C4, H3C6, H1-3, H3C7, H2BC9, H3C9P, LINC00240, GUSBP2, H3C10, H4C13, H3C12, H2BC17, H2AC17, ZSCAN16,
ENSG00000226314, PGBD1, ZSCAN31, ZSCAN23, TRIM26, PRR3, GNL1, PPP1R18, IER3, DDR1, GTF2H4, ENSG00000288473, ENSG00000222895, C6orf15, MCCD1, APOM, BAG6, ABHD16A, MPIG6B, SAPCD1, VARS1, HSPA1B, ENSG00000289829, SNORD48, SNHG32,
NEU1, ZBTB12, SKIC2, NELFE, TNXB, ENSG00000286974, PPT2, PPT2-EGFL8, LOC100507547, ENSG00000285085, GPSM3, VPS52, RPS18, DAXX, PHF1, ZBTB9, ENSG00000274259, BAK1, ITPR3, UQCC2, LEMD2, NUDT3, RPS10, RPS10-NUDT3, TAF11,
FKBP5, MAPK14, CDKN1A, DINOL, PPIL1, C6orf89, ZFAND3, ZFAND3-DT, ENSG00000281969, DAAM2-AS1, PRICKLE4, CCND3, ENSG00000223946, TAF8, MRPS10, UBR2, TBCC, PEX39, CNPY3, ENSG00000287825, KLHDC3, MEA1, RRP36, CUL9, ABCC10,
TJAP1, XPO5, POLH, ENSG00000231881, MYMX, AARS2, MIR206, MIR133B, EFHC1, ENSG00000216775, LOC730101, GCLC, LRRC1, LRRC1-DT, DST, KIAA1586, BAG2, ENSG00000226803, KHDRBS2, OGFRL1, COL12A1, CDC50A, TMEM30A-DT, FILIP1, SENP6,
IRAK1BP1, HMGN3, HMGN3-AS1, TTK, BCKDHB, IBTK, UBE3D, TBX18, PKMP3, ZNF292, LOC124901355, SLC35A1, PNRC1, RRAGD, ANKRD6, ENSG00000287789, ENSG00000224944, PNISR, ENSG00000228506, CCNC, ENSG00000216378, HACE1, ENSG00000271099, POPDC1, POPDC1-AS1,
PDSS2, SOBP, OSTM1, FOXO3, ARMC2, SESN1, CEP57L1, FYN, FYN-DT, TUBE1, FAM229B, LINC02880, HDAC2, ENSG00000228624, DSE, RSPH4A, VGLL2, ENSG00000287253, GOPC, SLC35F1, SMPDL3A, HDDC2, HINT3, TRMT11, RNF146,
MTCL3, ENSG00000255330, PTPRK, ENSG00000289190, LAMA2, L3MBTL3, MED23, ENPP3, ENPP1, ENSG00000200895, ENSG00000219532, LINC01013, ENSG00000280155, AL596188.1, HBS1L, LOC124901405, ENSG00000286646, REPS1, ABRACL, TXLNB, CITED2, LINC01625, ADGRG6, PEX3, ADAT2,
FUCA2, SF3B5, UTRN, RAB32, AL138916.1, STXBP5-AS1, ENSG00000289851, STXBP5, SAMD5, SASH1, LRP11, RAET1E-AS1, ULBP1, FBXO5, AL080276.2, CNKSR3, ZDHHC14, AL117344.2, SERAC1, GTF2H5, EZR, EZR-AS1, LOC124901449, ENSG00000226032, SOD2,
PNLDC1, IGF2R, ENSG00000287656, AL109933.5, MAP3K4, MAP3K4-AS1, PACRG-AS3, QKI, Z97205.1, C6orf118, LOC101929297, SFT2D1, LOC100289495, RPS6KA2, CEP43, Z94721.1, ENSG00000272980, Z94721.3, AL606970.2, AL136129.1, AL135910.1, WDR27, C6orf120, ENSG00000285733, PHF10,
AL354892.1, AL354892.2, LINC00574, DLL1, AL078605.1, PSMB1, PDCD2, ENSG00000287883, AC093627.3, PDGFA, PDGFA-DT, GET4, TMEM184A, CHST12, TTYH3, AMZ1, GNA12, AC072054.1, FBXL18, AC006483.2, DAGLB, ZDHHC4, ENSG00000273252, RPA3, LOC100533631,
PHF14, TMEM106B, ARL4A, DGKB, RPL36AP26, CRPPA, ANKMY2, BZW2, AHR, LOC101927609, ENSG00000283321, SNX13, ENSG00000279048, POLR1F, LOC101927769, ITGB8, ENSG00000290069, IL6, IL6-AS1, TOMM7, ENSG00000286703, HYCC1, MALSU1, TRA2A, ENSG00000290106,
CBX3, HNRNPA2B1, HOXA1, HOTAIRM1, ENSG00000276528, HOXA4, HOXA3, ENSG00000272801, ENSG00000273433, HOXA10, HOXA10-HOXA9, HIBADH, CREB5, AC005162.2, NOD1, LSM5, AVL9, RP9P, FKBP9, NT5C3A, LOC100421336, DPY19L1, ENSG00000287249, TBX20, ENSG00000289335,
LINC03013, ENSG00000274328, ANLN, MATCAP2, SFRP4, TRGV7, TRGV5P, TRG-AS1, VPS41, ENSG00000188185, CDK13, ENSG00000259826, ENSG00000289403, GLI3, COA1, MRPS24, URGCP, URGCP-MRPS24, ENSG00000239556, DBNL, ENSG00000288746, POLM, NUDCD3, SNORA5B, SNORA5C,
SEPTIN7P2, ENSG00000291208, LOC730338, AC004870.4, LINC03211, TNS3, UPP1, RN7SKP218, SUMF2, PHKG1, CHCHD2, HNRNPCP7, ZNF680, ZNF92, LINC00174, LINC03011, LOC100996437, RABGEF1, AC027644.3, SBDS, AUTS2, SBDSP1, POM121, AC211476.2, BAZ1B,
BUD23, DNAJC30, CLDN4, ELN, LIMK1, GTF2I, POM121C, RHBDD2, TMEM120A, YWHAG, ZP3, UPK3B, FGL2, PTPN12, SEMA3C, PCLO, SEMA3E, SEMA3D, AKAP9, ANKIB1, KRIT1, ENSG00000285953, ENSG00000289027, CDK6, CDK6-AS1,
CALCR, GNG11, COL1A2-AS1, CASD1, ENSG00000231170, SEM1, LMTK2, BRI3, RPS3AP26, TMEM130, PDAP1, BUD31, ZNF394, ZKSCAN5, CYP3A5, AZGP1P1, COPS6, MIR25, MIR93, MIR106B, STAG3, GPC2, CASTOR3P, TSC22D4, ENSG00000225807,
PCOLCE, GNB2, SLC12A9, SLC12A9-AS1, SERPINE1, CLDN15, LNCPRESS1, MYL10, SH2B2, ALKBH4, LRWD1, MIR5090, MIR4467, POLR2J, POLR2J3-UPK3BL2, POLR2J3, LRRC17, NAPEPLD, PMPCB, KMT2E, ENSG00000228393, ENSG00000239569, ATXN7L1, CCDC71L, HBP1,
DUS4L, COG5, DUS4L-BCAP29, LRRN3, AC006159.1, MET, CAPZA2, ENSG00000275359, ENSG00000004866, MIR6132, TSPAN12, RNA5SP241, FAM3C, NDUFA5, POT1, ENSG00000224897, ARF5, ENSG00000289434, IMPDH1, HILPDA, HILPDA-AS1, ENSG00000273184, METTL2B, TSPAN33, STRIP2,
MIR96, MIR183, CPA4, CPA5, CPA1, ENSG00000274500, MKLN1, LINC-PINT, MKLN1-AS, EXOC4, ENSG00000273297, AKR1B10, BPGM, CALD1, AC083862.2, CYREN, WDR91, STMP1, NDUFB2, NDUFB2-AS1, AGK, AGK-DT, ENSG00000239944, TRBV12-2, TRBV12-3,
TRBV12-4, ENSG00000176510, RPL26P22, TCAF1, ZNF398, ZNF282, LOC155060, ZNF777, ZNF862, AC093458.1, ENSG00000279536, ENSG00000188707, KCNH2, ABCB8, ASIC3, CDK5, SLC4A2, AGAP3, H2BK1, CHPF2, NUB1, PRKAG2, ENSG00000290095, PRKAG2-AS2, XRCC2,
INSIG1, INSIG1-DT, LOC389602, LMBR1, LINC00689, AC007269.1, ENSG00000288985, LINC03021, AGPAT5, ENSG00000249898, FAM66B, AC087269.3, TNKS, RP1L1, RPL17P29, MTMR9, AF131216.4, AF131216.5, FDFT1, CTSB, LONRF1, SH2D4A, LZTS1, AC023403.1, XPO7,
SORBS3, CCAR2, AC037459.2, RHOBTB2, R3HCC1, LOXL2-AS1, LOC105379327, STC1, DPYSL2, CLU, MIR6843, CCDC25, PBK, LOC100130612, EXTL3, EXTL3-AS1, LOC107986935, TAGLN2P2, RBPMS, RBPMS-AS1, AC124067.4, ERLIN2, LOC102723701, ENSG00000233170, PLPBP,
ASH2L, PLPP5, TACC1, ZMAT4, AC048387.1, KRT18P37, GINS4, ANK1, KAT6A, PLAT, ENSG00000254131, THAP1, ENSG00000286837, RNF170, HOOK3, MIR4469, SPIDR, ENSG00000253330, CEBPD, ENSG00000289275, ENSG00000233858, ENSG00000286878, SNTG1, PXDNL, AC064807.3,
LINC02984, ATP6V1H, LYN, RPS20, SNORD54, ENSG00000253603, AC013644.1, LINC01606, CHD7, TRIM55, RRS1, RRS1-DT, ENSG00000253623, VCPIP1, C8orf44-SGK3, SULF1, TRAM1, LACTB2-AS1, LACTB2, XKR9, ENSG00000285579, EYA1, TERF1, AC111149.1, ELOC,
LY96, AC087627.1, CRISPLD1, ZC2HC1A, ENSG00000286675, IL7, ENSG00000285744, HEY1, LOC124902076, AC009812.1, AC022778.1, PAG1, LOC105375924, LRRCC1, RBIS, ENSG00000273567, ENSG00000253553, RIPK2, PARAIL, OSGIN2, TMEM64, LOC124906712, NECAB1, PIP4P2, CIBAR1,
CIBAR1-DT, RBM12B, RBM12B-DT, GEM, SDC2, TSPYL5, MTDH, AP002982.2, RPL30, ENSG00000288752, POP1, RIDA, VPS13B, VPS13B-DT, RNF19A, YWHAZ, SLEAR, ENSG00000253395, ENSG00000202360, AP003469.3, ZNF706, AP001330.1, NCALD, MIR5680, LOC101927245,
AZIN1, ENSG00000289653, CTHRC1, EBAG9, EBAG9UORF, TNFRSF11B, TAF2, AP005717.2, AC016405.2, DERL1, AC068228.3, NTAQ1, ATAD2, TMEM65, SQLE, SQLE-DT, NSMCE2, WASHC5, ENSG00000253111, ENSG00000253438, CASC8, AC100822.1, ENSG00000229140, TMEM71, TG,
SLA, ENSG00000289316, NDRG1, ST3GAL1, ENSG00000261220, ENSG00000289050, ZFAT-AS1, ENSG00000276140, ENSG00000277732, SLC45A4, GPR20, PTP4A3, ASTILCS, AC025839.1, MIR1302-7, JRK, LY6S-AS1, ZFP41, ENSG00000264668, MINCR, TOP1MT, MAFA, MROH6, ENSG00000255050, GFUS,
SACK1H, PLEC, PARP10, CYC1, DGAT1, TONSL, SLC33A2, ZNF251, KANK1, CDC37L1, CDC37L1-DT, CD274, RANBP6, KDM4C, DMAC1, PTPRD, NFIB, ZDHHC21, FREM1, AL512643.2, SNAPC3, CNTLN, SAXO1, RRAGA, DENND4C,
RPS6, ACER2, AL391834.3, MIR31HG, ENSG00000235108, TUBB8P1, CDKN2A, CDKN2B-AS1, ELAVL2, AL161628.1, IFT74, IFT74-AS1, TEK, RIGI, DNAJA1, APTX, B4GALT1, B4GALT1-AS1, AQP3, NOL6, SUGT1P1, ANKRD18B, ENSG00000234122, PTENP1, PTENP1-AS,
UBAP2, ENSG00000288949, UBAP1, RPP25L, IL11RA, DNAJB5, DNAJB5-DT, VCP, FANCG, ATOSB, ARHGEF39, TPM2, SPAG8, TMEM8B, HINT2, HRCT1, ENSG00000290538, GLIPR2, GNE, GRHPR, POLR1E, FBXO10, TOMM5, ENSG00000256966, DCAF10,
SLC25A51, LOC105376060, RNA5SP283, LINC01410, AL512625.3, ENSG00000184523, AL512625.2, FXN, ENSG00000285130, PCSK5, CEP78, ENSG00000289440, PSAT1, ENSG00000186940, TLE4, UBQLN1, UBQLN1-AS1, GAS1, ENSG00000288903, CKS2, GADD45G, ENSG00000285907, BX470209.1, ENSG00000289123, CENPP,
NOL8, NINJ1, ENSG00000158169, ZNF367, TSTD2, NCBP1, NANS, SEC61B, ALG2, AL359710.1, NIPSNAP3A, FSD1L, FKTN, FKTN-AS1, ENSG00000234323, ZNF462, ELP1, ABITRAM, MUSK, DNAJC25, DNAJC25-GNG10, LRRC37A5P, UGCG, KIAA1958, ENSG00000230185,
SNX30, SNX30-DT, RGS3, AKNA, TNC, ENSG00000234692, TRIM32, ASTN2, PSMD5, C5, CNTRL, GSN, NDUFA8, MORN5, RBM18, MRRF, PDCL, NEK6, PPP6C, RABEPK, ANGPTL2, ZNF79, LRSAM1, RPL12, NIBAN2,
STXBP1, TTC16, PTRH1, SH2D3C, FPGS, SLC25A25, CIZ1, URM1, CERCAM, DYNC2I2, PHYHD1, AL592211.1, MIGA2, CRAT, PTPA, GPR107, ENSG00000289226, FUBP3, QRFP, GFI1B, MIR548AW, ADAMTSL2, SARDH, AL669970.2, GPSM1,
DKFZP434A062, CARD9, ENSG00000289701, SNAPC4, PMPCA, ENTR1, NOTCH1, NALT1, MIR4674, SNHG7, SNORA17A, SNORA17B, ENSG00000281808, CCDC183, SSNA1, ANAPC2, TUBB4B, NELFB, STPG3-AS1, GTPBP6, SLC25A6, ENSG00000169093, STS, PUDP, MIR4767,
ARHGAP6, ENSG00000289959, TRAPPC2, GPM6B, CDKL5, PDHA1, MBTPS2, SMS, SAT1, SAT1-DT, LOC127933115, ENSG00000238123, LINC03099, CASK, ENSG00000288759, NDUFB11, RBM10, USP11, ZNF41, ENSG00000196741, ENSG00000188459, RBM3, AC115618.1, AC115618.2, ENSG00000279528,
SUV39H1, PIM2, KCND1, WDR45, ENSG00000288053, PLP2, USP27X-DT, USP27X, GSPT2, MAGED1, KDM5C, FAM120C, WNK3, GNL3L, APEX2, MAGEH1, MIR4536-2, MIR4536-1, USP51, ENSG00000288739, SPIN3, AMER1, AL356317.2, ZC4H2, YIPF6,
ENSG00000289038, STARD8, LOC105373244, OGT, JPX, ENSG00000274430, ENSG00000276784, RLIM, UPRT, ABCB7, MIR325HG, ATRX, SH3BGRL, HMGN5, CENPI, DRP2, TCEAL8, BEX3, TBC1D8B, MORC4, PRPS1, ENSG00000289923, NXT2, RTL9, SLC25A5,
SLC25A5-AS1, NKRF, ENSG00000289864, RNF113A, NDUFA1, LAMP2, THOC2, OCRL, UTP14A, BCORL1, AIFM1, AL139234.1, RAP2C, RAP2C-AS1, MOSPD1, RTL8B, RTL8C, ARHGEF6, RBMX, IDS, EOLA2, EOLA2-DT, MTMR1, SRPK3, EMD,
DNASE1L1, VAMP7

Transcription factor: MYF5 (myogenic factor 5)
